Organism: Homo sapiens
Source: HGNC gene groups

Members (4):
TNC TNN TNR TNXB

Gene group: Tenascins (TN)
References: PMID:25482621.
Identifier: HGNC group 1983
Parent terms: subgroup of Fibrinogen C domain containing; subgroup of Fibronectin type III domain containing
